Organism: Homo sapiens
Source: Harmonizome dataset HMDB Metabolites of Enzymes
Set type: metabolite
Association: protein-metabolite associations by manual literature curation
Measurement: association by literature curation

Genes (3):
- PTGER3 (prostaglandin E receptor 3)
- PTGER2 (prostaglandin E receptor 2)
- PTGER4 (prostaglandin E receptor 4)

Gene list: Misoprostol
A diastereoisomeric mixture composed of approximately equal amounts of a double racemate of four of the sixteen possible diastereoisomers of methyl (13E)-11,16-dihydroxy-16-methyl-9-oxoprost-13-en-1-oate that is racemic prostaglandin E1 which is lacking the hydroxy group at position 15, but which has an additional hydroxy group at position 16. It is a synthetic prostaglandin E1 analogue, used in the treatment of gastric and duodenal ulcers. A weak abortifacient, it is also used for cervical ripening prior to surgical termination of pregnancy. The (11R,16S)-diastereoisomer is the pharmacologically active form. (Chemical Entities of Biological Interest Ontology, CHEBI_63610)
Link: http://www.hmdb.ca/metabolites/HMDB15064
